# GTF3C2 (general transcription factor IIIC subunit 2) (part 3 of 7)

Organism: Homo sapiens
Source: GTRD 20.06
Method: at least one ChIP-seq meta-cluster of the factor in the promoter, -1000 to +100 bp from the transcription start site

Bound genes, continued:
LIMA1, UBTF, ANKRD31, DPF2, LAMA2, MIR3613, SMG6, AC027279.2, ENSG00000272524, SLC37A1, LOC100507250, PAM, PHF2, DHX16, LINC01419, ENSG00000256774, MARCHF10-DT, CPED1, AC087721.1, LOC105379327, ENSG00000205018, FAM222A, IQSEC3-AS3, LRRC7-AS1, ENSG00000174408,
RNA5SP328, RSPH1-DT, FAM8A1, DYNC2I1, SERPINA1, RNU6-126P, MFN1, ENSG00000242908, ENSG00000255356, ENSG00000271494, PAPOLA, BCL7A, RPL34P9, ENSG00000233797, GMIP, NXPH3, ENSG00000273721, LOC101928475, ZNF774, POLR2G, ENSG00000278969, CACNG4, NDFIP2, ENSG00000254502, THAP12P3,
RNF168, PIWIL3, RASGEF1C, ENSG00000249673, JAM2, CKMT2, ALG5, RNVU1-6, GFI1B, RTEL1, TDRD3, CCM2L, UHMK1, LOC124905951, PLXNA3, UROS, FLNB, ATP9B, EML3, SEPTIN9-DT, ENSG00000270839, TNRC6B, SAXO1, CNNM2, DPH2,
SSR2, ZSWIM1, MMP28, SYS1, NFE2L2, LY6G6F-LY6G6D, NANOS3, AGMO, GJD2-DT, RNF157-AS1, PCYOX1, AC068389.1, CLYBL, RPL23AP37, AC027682.6, LOC105373953, AC011120.1, TM2D1, ACP6, AP001160.3, NRXN1, GLMP, OTUD7B, KIF1C, EIF1P4,
GRN, CTSA, SNRNP35, TONSL, ENSG00000253439, FBXO33, RNU2-65P, DCPS, PPM1H, ENSG00000239602, ENSG00000204894, ADRA2C, WNT16, BTG1, CLEC4E, STX6, STXBP6, FBXL19, ENSG00000243479, DPYD, LSMEM1, ENSG00000278694, GRM7, HIPK1, RN7SL600P,
OXNAD1, SLC26A2, TREML1, IKBKB-DT, KATNIP, H2BW2, AL358473.1, ST8SIA2, AL157359.1, FZD8, ENSG00000276426, MEMO1P4, CIMIP6, INO80B, SUGT1P1, ENSG00000272367, LYRM7, LINC01779, AL603756.1, ENSG00000268942, TENM4, AC010973.1, RNASEH1P1, STK32A, C3orf18,
ENSG00000234518, HLA-J, SPATA6L, ENSG00000201423, ENSG00000231381, ZEB1, TRIM58, DYNC1H1, HSPA4L, ENSG00000270927, HEATR1, COPS7B, PSMD14, DGKD, SNORA14B, MCRS1, CCDC39-AS1, ENSG00000266117, LOC102546299, AP001439.1, AC079174.1, BMPER, SEMA3A, MICAL2, FAM221B,
AC022395.1, NCAPG2, ENSG00000228293, AP3B2, PDE6A, ANO2, CDCP2, PWWP2B, EZH2, LRP6, Z97653.1, ACACA, CT66, ENSG00000269680, CCDC169, ENSG00000270699, RNU12, CACYBP, AC012485.1, ADGRL4, SLC38A4, ENSG00000248375, KANK1-AS1, EPB41L5, ENSG00000253541,
ROBO4, ARID5A, ELOCP24, CFAP58-DT, MIR1538, EXOC6, KRT18P37, AC211476.2, AC034238.2, ENSG00000227709, ENSG00000225935, LHX8, GK3, FTH1P10, RAB18, ERG28, AC027801.1, ENSG00000228034, HMGCS1P1, AGPAT5, SRP54, DOHH, SPRYD3, TBXAS1, RNU6-231P,
SCD, GATA1, MYD88, PDP1, ATP13A4, LINC01446, AC254629.1, LOC730338, ENSG00000248955, MT-ATP6, ARAP2, FAM131A, GLS, DLEU2, AC092941.1, GDF9, ENSG00000228262, MEG3, RXFP3, BRINP3-DT, AP001107.2, OR10B1P, ENSG00000266929, SPNS3, RRS1-DT,
BLTP1, L3HYPDH, RNF34, RIMS3, PHEX-AS1, AGTPBP1, RPS6KC1, ENSG00000245694, ADCYAP1R1, PHOSPHO2, MAD2L2, TBC1D9B, SASS6, GPATCH8, ESRRG, TBCEL, ATP13A2, HOTAIRM1, AL512306.3, AL135936.1, ZFHX4-AS1, SRXN1, HDAC2, LRRC25, SEC63,
HDAC9, ZP3, ZYX, TTC12-DT, ZBED8L, HTR3A, RNU6-61P, AC008667.4, ENSG00000116957, ATAD2, DBN1, RMDN1, KRT8P31, ZNF517, AC109349.1, ACVR1C, CTNND1, G3BP2, VPS72, CNPY4, FSCN1, APOE, DLGAP4-AS1, EFCAB3, HDHD3,
C4orf46, ENSG00000237947, SH3BGRL3, PAQR5, TFPT, TBK1, C12orf76, LOC391711, VPS37D, CLMB, MSI2, ENSG00000230415, SIRPB1, PSMG1, AL359771.1, RNU6-898P, CYRIB, ENSG00000260018, ENSG00000255138, SLC25A2, DRG2, DCUN1D3, IL18R1, SELENOP, RPE,
ZNF148, SNCB, LOC100420864, AC003986.1, ENSG00000253665, MIEF2, S100A16, C19orf48P, ETS2, ATP8B2, HOXD13, H2AC17, EEIG1, SPATS1, MT-TQ, DNAJC25, ETHE1, TMEM185B, ENSG00000267472, TERF2, QNG1, MIR4754, ANK3, ABLIM3, LINC01969,
ROR2, H3C9P, EIF3K, JMJD4, VPS35L, CARMIL2, ENSG00000234772, CDK7, ENSG00000262097, SDHAF3, MAPK1, CASKIN2, TRAPPC6A, MTUS2, Z99943.1, AOX1, AC093152.1, LOC124904695, SPTA1, FAM120AOS, IFNL4, ATP2B2, KCNC3, ENSG00000225386, PRR5L,
ENSG00000224311, ENSG00000182347, FAM241B, NEMP2-DT, DCUN1D2, DDB1, NARS1P2, RHOF, CSMD1, CD300C, RN7SL322P, NIN, CHCHD3, LRRC56, DHX30, MEPCE, NRBP2, ILRUN-AS1, AC012055.2, SKOR1-AS1, PRPF39-DT, DOCK11, ENSG00000259531, ENSG00000251604, GNAI3,
AC006960.2, ENSG00000244086, PDK3, AXL, FMO5, Metazoa_SRP, IFNAR2, SPATA16, SVOP, ENSG00000248423, FICD, RPL6P10, MMRN2, CHMP1A, ENSG00000270982, PRSS2, NCKIPSD, KISS1R, PANDAR, RPTOR, ENSG00000249743, RNU7-102P, CPLX2, LINC02980, FBXO6,
ARF6, TK2, ENSG00000248873, SPATA32, FGF12-AS1, DPH3P2, ENSG00000281039, RNU2-63P, SDHA, AC004943.1, N4BP2L1, CD36, AC012150.1, DSTYK, JAKMIP2, RNF135, ENSG00000234863, ENSG00000237836, GRIN2A, KAT2B, GTF2IRD2B, GRAMD2B, CEP120, SULT2B1, RNA5SP373,
KDM3B, CDC42, MGST3, SCYL1, DST, MCM8-AS1, CEBPA-DT, ANGPTL4, ZNF773, GSPT1, LINC00845, ENSG00000258446, AC008403.3, ADGRL3, LOC124900311, SCAANT1, RNF166, ENSG00000234383, ZNF717, ENSG00000268858, AC007881.3, BCOR, GAPDHP22, RNA5SP393, AC011456.1,
GARIN6, CPVL-AS2, RAP2B, BTBD7, ENSG00000226419, ENSG00000274481, AC026333.3, ENSG00000268643, KRTCAP2, ENSG00000278041, INKA2, AL357033.3, ENSG00000266885, RNA5SP166, AC087289.2, WEE1, ZNF76, SH3GLB2, RNU6-237P, ENSG00000230183, ENSG00000276385, VXN, SARS1, REEP2, FIGLA,
SH3YL1, ENSG00000103200, CBX1, KLC2, SMARCAL1, FANCF, PRMT5-DT, PCSK5, AC104836.1, ERAP1, PLCD1, DPPA5, AIDA, PPM1A, RNU11, RNY4, NAGPA, ENSG00000255439, ZNF16, ZFAND3, ENSG00000229989, CTSC, HAPLN4, CFAP96, ENSG00000251342,
FMNL1, LOC388282, MIGA1, CYP2J2, RPL32P3, STARD9, PRDM6-AS1, ORC6, ENSG00000279962, KNL1, AKT2, DMTF1, DGUOK-AS1, CFAP144, AC004672.2, TENM3, IGF2, OLIG1, KICS2, MELK, TNFAIP1, CX3CL1, SNORD58B, CHLSN, CCDC159,
CLIC5, MAP3K14, AC022182.2, USP25, RNU2-51P, PLA2G15, ENSG00000230681, NPAS2, FRAS1, NME5, ENSG00000242387, ENSG00000250061, MCM8, CLEC9A, RBM23, ARFRP1, DAZAP1, STK25, ENSG00000258968, SALL1, RAPGEF2, CLUHP3, EML4, EIF3M, ENSG00000278986,
S100Z, AL359792.1, ODAD1, TM9SF2, GNG12, AC008738.1, HACE1, ENSG00000270876, SCHIP1, PASD1, ZBTB7B, UBA6-DT, RTL8C, LINC00355, TUBAP14, UST, ENSG00000251123, CCDC92, MRPL24, POLE, LST1, MUC19, AL390061.1, SPATA3-AS1, AGTR1,
DNAJC19, LIMD1, CDC42EP3, ENSG00000239253, INSM2, P2RX2, ENSG00000250587, RELN, GPR39, AC008735.1, PIPOX, ENSG00000227180, ENSG00000253702, RNF123, RNA5SP436, CPAP, PFKFB2, AC002347.2, ENSG00000280432, TCN1, NMD3, LINC02504, RPL29, CHD5, NLRP3,
ENSG00000224861, HECTD1, METTL3, ENSG00000279362, ADAM9, SSPN-AS1, AC009487.1, ZBED5-AS1, ENSG00000213866, CASP2, MIB2, TRAM2, FILIP1L, ENSG00000253633, RPS23, PLXND1, ENSG00000259339, ENSG00000226435, TNNC2, MPDZ, MARCOL, AC118754.2, ENSG00000255338, ENSG00000263307, ENSG00000267658,
RAB4A-AS1, SLC25A38, MIR4479, DPH3, TAF15, ENSG00000227203, UPF1, ENSG00000278922, PPM1B, AC008877.1, B3GNT3, ENSG00000264315, TJP3, SNHG15, PTPN18, RBBP8, C16orf95-DT, SCN1B, MAP1LC3B, LINC00856, FLJ38576, GLB1L2, IRF3, ENSG00000215368, C9orf163,
ENSG00000250678, TEX13A, PIAS1, AC073912.1, TUBA4A, MAN1C1, CENPL, SNRPD3, OSBPL11, TCOF1, NSMCE2, DAW1, SCARF1, NEK8, AC018442.2, PDE11A-AS1, SEC22C, ENSG00000239941, ENSG00000283233, FERMT2, SART1, RPL26L1, ENSG00000271343, PEX1, IL7R,
ENDOG, GLT8D2, ENSG00000273340, AHRR, AL512506.1, TMEM163, TBC1D24, SCN9A, SLC27A6, MRNIP, BAMBI, BDP1, HIBCH, RN7SKP281, ZSCAN29, PARP14, AC106028.4, ZNF613, CDPF1, PPP1R3E, TUBB2A, HLMR1, MTCO1P12, CBX6, MDN1,
PECR, SNCG, JPX, AC108676.1, SMYD3, MTURN, CRTAM, DNAJC25-GNG10, IGSF9B, AL353803.2, SF3B2, MED26, NRXN1-DT, PAK4, AC073263.1, AC073389.1, SNAPC2, RNA5SP289, ENSG00000228175, NSD1, ZNF714, LOC101929609, ZNF606, LAS1L, ENSG00000228044,
ZMIZ2, RMDN3, HOOK2, TMEM17, LINC-PINT, FAM86HP, UBE2W, LINC01322, ENSG00000213530, PCDH15, RAN, MAN1B1, DTD1-AS1, ENSG00000247317, RARRES2P10, ENSG00000259315, CABYR, IGF2BP2-AS1, LYL1, AL122125.1, CHAMP1, CCNL2, TIA1, PCIF1, ENSG00000280378,
CAMK2B, LINC01503, TRAF6, AXIN2, ZBTB38, SPMIP9, SCARNA17, OR11A1, NOX1, GNB4, SLC30A7, AC025162.2, TMEM167A, SRPK2, MT-TS2, ENSG00000272282, FCRLA, PECAM1, ENSG00000177855, ENSG00000259457, H2AZ2, TRGJ1, RNU6-979P, RPS20P9, GDE1,
REM1, XKR6, ENSG00000280139, ENSG00000249669, SEZ6L, SPTAN1, SPECC1L, DYRK4, MIR3928, SOX30, DNAJC27-AS1, PCLO, MGMT, TDH, ELOA, LOC100131557, XPOT, FRY, RPS2P7, POLA1, GCFC2, ENSG00000064489, ENSG00000264914, METTL21AP1, ENSG00000222439,
ADM2, KIF7, UNC5B, GLCCI1, AC091917.2, ENSG00000232605, Z82244.2, RBAK, CDH8, GPR150, MT-ND4L, ENSG00000236617, SEPTIN7-DT, ENSG00000249012, POLI, DNAJB2, AL360012.1, PIAS2, RNF115, RAB13, TENT5D, MCPH1, TESC, POFUT3, LINC02271,
RLIG1, ENSG00000238188, TCF3, ARSK, STAU2-AS1, ZNF45, SH3BP5-AS1, AC007552.2, BCAS1, ENSG00000283149, AL359317.1, PGCKA1, UBR4, ZFP1, ENSG00000253258, DCTPP1, MIR135A2, PTPN1, ZNF428, AL356441.1, AC010735.2, SCARNA6, ENSG00000279993, AC023310.4, RNF145,
C3orf38, RBM4B, ENSG00000229785, ENSG00000228067, S100A11, SLC6A13, TMEM134, HIGD2B, IFT70A, RARB, ENSG00000182621, CHST15, ARHGAP33, RAB10, ENSG00000228530, GRHL2, ATP6V1H, RPL11, ENSG00000234233, DGKQ, RNU6-1191P, ENSG00000223920, LINC02583, MINDY3, DPY19L4P2,
VEGFB, ZSCAN12, BMP4, LOC124904117, WDR4, AC104564.2, GFRA3, EPB41L3, ENSG00000253186, RHOBTB2, BACE2, MROH7-TTC4, C16orf86, RMP64, CAMK2N2, ENSG00000234713, CRIM1, CHST13, MX1, IZUMO4, BLMH, C16orf54, GALNT13, MSL1, ENSG00000259786,
SLC67A2, ENSG00000255864, UNC13B, SPRYD4, CYB561D1, PSAP, TKTL2, RALGAPB, TOX, EMC3, RLIMP1, ENSG00000273062, NR2E1, TMTC2, ENSG00000254979, PLD3, LAYN, CHST1, ATL3, AC073257.2, TSHZ2, DBR1, ENSG00000251273, CACHD1, MRPS35P2,
ST13P12, ZFPM2, RPL34P22, VPS13D, MAML1, DAZL, AL138762.1, DLST, SPOCD1, ENSG00000224807, PKMYT1, GGCTP1, GIGYF1, KRT24, LOC105374308, GUCY1B1, SENP6, ENSG00000260413, DGKA, IL7, BTF3, ECI2-DT, CIMAP3, ZBTB44-DT, XRN1,
DICER1, CNOT7, DPYS, PROKR1, ENSG00000280047, RNU6-826P, AGO2, ENSG00000262879, ENSG00000259157, MIR199B, ENSG00000226666, ENSG00000278952, BET1, DRC9, BTD, AC003092.1, LINC02067, ARPC1B, ZNF232-AS1, EML2, HECW1, TNFRSF11B, ENSG00000275674, WFDC21P, AC022364.1,
AC010273.2, SEC31A, METTL1, AC026191.1, ENDOV, ENSG00000283201, HMMR, ZNF501, ENSG00000250705, CRKL, MBNL1, LINC02900, MIR320B1, DUSP10, ENSG00000271013, COTL1, HNRNPA2B1, RNASET2, RAB7A, LINC01581, C8orf33, PDK4, TLN2-AS2, RAP2CP1, CZIB-DT,
ADIPOR2, MICALL1, MED22, RNU6-566P, PIK3CA, AC010761.2, NOXO1, CCDC191, PPIC, AC006504.7, TNFSF13B, MRPL35, KCTD16, PCNA, AC012368.1, OXR1, UBC, ENSG00000282840, HERC2, TYW1B, RNU6-709P, DRC7, LRFN4, SCLY, NARS1,
MT-ND6, ENSG00000275811, RELCH, MIR5689HG, DLAT, DIRAS2, H4C5, MAPK9, ITGA7, CRHBP, CC2D2B, TOP3B, PLAUR, KLF13, TMEM125, METAP2, ENSG00000280266, MESTIT1, LCTL, AC100774.1, ENSG00000237090, GMPS, UCHL5, ZNF850-DT, DHRS3,
LOC124900203, AC254633.1, RO60, FOXP4, SPAG5, AC092807.3, COA1, MB, SLC9B2, COQ4, OVCH2, PCDH17, NBAS, DNAJB6P1, MTRFR, PLEKHM3, CBX3, DNHD1, PLEKHF1, ENSG00000231310, PAIP1, ENSG00000267168, AL050338.1, MIR3137, ZDHHC6,
MEF2C, AP000892.1, PER1, ENSG00000272205, GRM1, ENSG00000266707, BSN, RHBDD2, EPHA6, EMG1-1, HGSNAT, SMPD2, ENSG00000248334, DIS3L2P1, ENSG00000236258, C1orf159, ZNF800, MBD3, FRG1FP, PTPRS, XIAP, ADCY7, ENSG00000226944, ENSG00000259676, C1QTNF8,
ENSG00000280671, C19orf12, USP2, ENSG00000234872, ENSG00000231827, AC026470.3, AP000962.1, LOC124903031, ENSG00000240477, H1-8, POLR2L, EOLA1, AL137027.1, ZMYND8, PARD6A, CCDC149, CABLES2, PBX2, SCAMP1-AS1, AL023584.1, ENSG00000260498, SF3A2, EMSY, HMGB1P12, RPL6P21,
RELL2, SERTAD3, SNX11, ENSG00000254145, MGAT4B, PDLIM7, TCAIM, ENSG00000263884, ATF7IP, PGRMC2, BUB3, TXNL4B, LOC100419293, ENSG00000279522, WDFY1, ZNF845, MAP3K2, ENSG00000264644, AL354892.1, ERCC3, AURKBP1, FOLR1, PEX5, CFAP68, AC004584.3,
KRT10-AS1, AC011899.3, ZNF341-AS1, FGL1, ZFHX4, ADNP2, TUBB, AC009108.2, RN7SL332P, GATM, SCGB2B2, SDHC, ENSG00000215878, ENOX1, ASB13, LINC01854, PRR29, NKX2-3, EDRF1-DT, RAPGEF5, ENSG00000241067, LPAR3, DNAJC30, EXOSC7, GTF3C2,
PALB2, FYN, ZMYM4, SHF, ENSG00000235371, BMS1, NPEPPSP1, ENSG00000277782, TRPM3, ZC3H6, PSMB10, METRNL, ZNF407, PTP4A2, P4HTM, ENSG00000226200, RN7SKP11, RASAL1, PLPPR5, SFT2D2, AC007619.1, RPH3AL, LINC00885, TTC12, LOC124901861,
TSACC, C1orf220, TMEM245, PITX1-AS1, AP000936.1, FBXO42, HLF, CERS3, LINC02055, SPTBN1, RCC1, AC127024.5, TMCC2, ENSG00000255551, ECHDC2, ENSG00000227295, ENSG00000254333, AC026474.1, CLDN10-AS1, ENSG00000237964, TIGAR, MIR4306, PTBP2, LINC02210, NYAP1,
CD59, PDHB, TMEM220, LINC01479, AC113398.2, ZNF594, COL8A1, PPWD1, PPARD, AL133372.3, ZNF24, MHENCR, VASH1, SUGT1-DT, ZNF778, AL359258.2, STAT4, C12orf56, FCRL6, NUAK1, TRMT5, WWC2-AS1, LYPD5, NUDT2, MCOLN1,
H2AC21, NUCKS1, SOAT1, ENSG00000274832, ENSG00000228953, CYSLTR2, PLEC, ENSG00000276302, RPP38-DT, MEX3C, LINC02363, SHARPIN, LAP3, POLD3, ENSG00000225275, HADH, LINC02965, LINC02762, CKS2, CD300LD, ARLN, AC008581.1, RRAGC-DT, AP001922.6, SMIM3,
IST1, MRPS30-DT, AC007563.2, NIPA2, AP001007.2, LOC105372165, RN7SL496P, IFRD1, UBE2D2, SLC23A1, ACO2, ENSG00000281674, AC074050.2, SUSD1, SRP14, ENSG00000118976, NT5C, MRPL28, PLA2G12A, ENSG00000112541, ENSG00000237861, NDE1, SIAH2, RNA5SP265, ENSG00000223812,
ISY1, UBE2Q2P13, SNRPC, ADAT1, RAB5C, ARHGEF3, KCNB2, STYK1, MIR7702, XRCC6, NLK, ENSG00000267699, PAF1, NECTIN2, AC093677.2, CDC40, ENSG00000267312, PACSIN3, HSPA5, ENSG00000149557, KRT8, ZBTB7A, FTHL18P, KCTD10, SWI5,
SMARCC2, MSH5, EPIST, MIR6739, LOC105377155, ENSG00000244573, CGB7, AC118758.3, PPP5C, METTL17, LINC03015, ULBP3, AC021613.1, KHDRBS3, ARPP19, ENSG00000256167, PIGN, AC004803.1, PLEKHA8, RRS1, ENSG00000186184, AC007114.2, TMPRSS4, MIR3659HG, AC096586.2,
TSEN15, ENSG00000232445, PLOD3, MIR449A, FGFR3, FAM13C, LINC02731, TNS3, DEUP1, NR2F2, PIK3CA-DT, ENSG00000212743, ANXA2, HAGHL, ENSG00000253496, FARP2, RPL11P4, MYCBP, ENSG00000226886, ENSG00000251357, ENSG00000257921, MED13L, MT-ND1, AP001178.2, EFCAB11,
ASRGL1, ENSG00000225099, NIFK-AS1, MCM3, TATDN3, ENSG00000224620, COCH, CTNNA1, PCID2, SYT7, ENSG00000270160, AL158055.1, ENSG00000267335, ZNF792, ENSG00000254244, ENSG00000231909, MKRN2, PPP1CB, AC093591.2, ZBTB14, MFSD11, ENSG00000260014, LPCAT2, ALG6, SPATA8-AS1,
ENSG00000260450, ENSG00000158169, PSMA3-AS1, ROBO1, TRADD, ENSG00000196951, PRDM6, SFR1, LOC124900275, TMEM39B, LOC124900430, SLC7A4, NCAPG, ENSG00000260213, SELENOF, CSRP2, RN7SL72P, UGGT1, IKBKB, BAP1, SEC24D, SNHG3, SLC41A2, KCTD15, NLRC5,
TRPM7, MTND4LP17, PANK2, OXTR, C3orf70, UBQLN4, RPS5P6, PHTF2, SEPSECS, RPS3AP24, RBM43, SYNJ2, ENSG00000273628, ADA, CMTR1, KCNS3, IGSF9, JMJD1C, UBFD1, CNP, ENSG00000230061, ENSG00000267778, HSD11B1L, ANAPC2, S1PR1,
RNA5SP46, ENSG00000233766, RAB3IP, FBXO22, MT-TL2, ENTPD4, ARSG, ENSG00000255230, GEN1, ENSG00000275968, ENSG00000228674, AC037487.1, RPL7P1, COQ8B, ENSG00000279925, PORCN-DT, TRIQK, AC135050.5, TOMM20P2, TYW2, GOLGA7, EDN1, APEX1, ADAMTSL3, LOC124903852,
MEIS3, AC131235.3, AC007250.1, MIR548XHG, RHBDL2, BAG2, CLDN25, TMEM234, VSIG1, VARS2, AC079834.2, EP300, RPS10, SOX2-OT, SNX14, POLR3E, ENSG00000260274, UBE2Q2P6, RLIMP2, IGFBP1, NEK1, ZNF623, ENSG00000260317, TPM3, AL592435.2,
ADPRM, KCNK5, FAM204A, SETD5, RGMA, MED16, FAM219B, NEK11, TXNDC12, LOC124901604, DECR2, HEATR6, CDC20, SNORD54, AC068790.7, ENSG00000250753, ENSG00000275613, LOC100422526, ENSG00000278966, AC124798.1, IL6R-AS1, LINS1, CDKN1C, AC104564.3, TMEM225B,
QKI, ZIC4, RPL4P6, NHERF1, PMP22, ERRFI1, LINC02720, FOXA3, ITGA5, SLC39A1, PRKG1, NIFKP2, ZBED11, EPHA4, CCDC157, NT5E, ANO8, ARHGAP25, UBE2E1, ENSG00000260797, SELENBP1, PUM2, RTN4RL1, DDX11-AS1, RPLP2P4,
GAA, ENSG00000226644, AC100821.2, NELFCD, LOXHD1, FUBP1, ENSG00000226510, DDB2, CIAO3, HIST1H3C, MORN3, GATAD1, TMEM150A, INTS15, ENSG00000177447, RN7SKP68, YY1AP1, ENSG00000230204, MOGAT1, ENSG00000235062, AL136526.1, SPRY4, SKI, C9orf78, ENSG00000250890,
ENSG00000248925, LCDR, PELP1, RBCK1, AC022916.1, PAH, ZNF671, TMEM120B, PAK1, EXOSC10, SLC7A2, TAAR7P, LARP1B, PRKAR1A, PGAM1, FAIM2, ADGRB3, VTRNA2-1, TMEM138, DDX42, BFSP2, ENSG00000225879, GJA5, MAX, ENSG00000270299,
MT-TM, ENSG00000271200, ENSG00000282278, CPEB4, ZNF236, HOMEZ, RNA5SP308, RN7SL832P, PLAAT1, INGX, LENG8, AL359711.2, WDR43, ZNF611, APPL2, SETD2, RBM14, CSGALNACT1, AC079305.3, DNAAF2, VPS8, SYK, GADD45A, RPS15AP21, SERTAD2,
MCAM, PCBP2, PLEKHJ1, DTWD2, OR8K4P, CARS2, FAM24B, PAK3, MS4A13, WFDC3, ENSG00000144455, GS1-24F4.2, AGPS, AC025171.5, MFAP1, ZC2HC1C, BOLA2P3, EHD3, LINC02739, ATP1B1, PSMC5, MIR3154, ENSG00000231170, CISD3, LINC01535,
LOC100131425, VWA5B2, SBDSP1, ENSG00000251591, JPT2, ENSG00000279887, PIF1, MIR1915HG, MBOAT1, PTK2B, MCF2L, GHR, AC009961.1, SUN3, CADPS2, TP53I3, SAMD4A, MLF2, AL139807.1, ELAC1, MST1, ZDHHC23, SPMIP4, IKZF3, RNU6-1084P,
SKIDA1, AC243585.2, HOXB7, ENSG00000248861, RNF212B, ENSG00000277967, AC018521.2, L3MBTL1, ENSG00000238085, SDSL, ARVCF, ABCA17P, AC106799.1, EIF4EBP2, AMBRA1, SESN3, ZNF212, NRN1, ENSG00000230084, TOR1A, ENSG00000231626, FAM151B, ROCK2, DDA1, ENSG00000237263,
RSL24D1, AC099508.1, CTR9, ENSG00000253954, ENSG00000251250, CCDC15, GDPD5, KLF11, ENSG00000271943, CNKSR3, PSMG4, RNU5B-1, LINC01569, URB2, SMG1, SLC2A14, ATP5PF, TICAM2, ENSG00000237194, ENSG00000244331, ENSG00000227910, MIGA2, AC022916.4, ABHD17C, CPVL,
AHCY, CCDC144NL, PABPC4, ENSG00000253606, ENSG00000201715, INTS8, ELOVL2-AS1, AC118553.1, DYRK1A, POLE3, ENSG00000237389, PPFIBP1, ABCD1, RNU2-34P, DRAM1, TSPAN4, SSBP2, ZDHHC4, AL031432.3, GFUS, ENSG00000278957, COA8, NFKBID, NPR3, TMEM219,
BRME1, TAF7, RBM17, CLIC6, ENSG00000279075, ALDH4A1, CPQ, GLOD5, ENSG00000249771, C5orf22, FGFR1, ENSG00000267173, PITX3, INSIG1, HLA-F-AS1, KIF2C, LOC101927661, ENSG00000232265, HDAC8, LOC100130612, MLLT1, LOC101929698, ELOVL7, NR1H3, PROX1-AS1,
CPEB2, RASGRP2, ADCY6-DT, ENSG00000237580, SMG1P1, RPP21, ANGPT2, AC245014.1, H3P33, TRIM59-IFT80, TMPPE, CYSRT1, TADA1, DYNC1LI1, RINL, HOXB-AS1, ELF1, ENSG00000257129, AC139530.1, MRPS27, SOX11, ACBD4, PARP15, FBLN1, AC092720.1,
ENSG00000225170, OIP5-AS1, PNISR, WRAP53, HSPA1L, NAXE, NAGA, PRKAB2, ENSG00000277542, TAPBP, AC007663.3, RAF1, CBR3, KDELR3, NKAIN1, LRRC78P, ENSG00000258732, PBK, RNU6-968P, PCGF3, KCNJ6, HIGD1B, UNC79, IFT43, ENSG00000227773,
CACNA1E, MDFIC, AL133346.1, RRP12, RAP2C-AS1, DEAF1, RNU6-996P, TTC19, RNF125, PMS2P7, JRK, CR392039.4, BUD23, ZNF607, AC120036.4, NAIF1, ENSG00000272162, MAB21L3, HID1, RPL37AP9, ENSG00000260526, ZNF385D-AS2, LAMB4, WDR33, ATRNL1,
RAB27A, DBNDD2, RN7SL383P, AL117335.1, CIBAR2, SCGB2A2, RPL4, APLP2, AC145285.3, TSLIG1, KRT18P36, CHMP7, PSMB3, MPG, RN7SL32P, SF3A3, SLC25A20, SNRNP27, RFTN1, ENSG00000245330, PHLDB1, ENSG00000259521, TBC1D32, ENSG00000213667, NUP43,
BEGAIN, ZC3HC1, PIGL, ANKRD7, RCC2, ENSG00000196295, LOC124904613, EIF3F, RESF1, RN7SKP185, ZNF667-AS1, KLHL17, COXFA4, ENSG00000258325, IL12B, THNSL2, NANP, FAHD1, AC006076.1, COX5B, PRPF39, NCALD, CYP2D6, KAT6A, ARL13B,
RDH12, LRRC27, LAMA3, ENSG00000263627, USP3, CYP2E1, SBDS, ENSG00000254854, PEX39, COA7, CTBP1, ARHGAP27, ENSG00000258077, AP001412.1, WWP1, HOXD3, SLC26A9, MIR1343, LEMD1, ENSG00000260341, ZRSR2P1, SEPTIN11, RELB, NDUFA3, COX5A,
CFAP36, RMP24, TOP2A, PGAM3P, AP001267.1, ACBD3, RN7SL173P, C1QTNF3, SLC44A2, ARK2N, AL606970.2, TP53TG3GP, ENSG00000272894, CSNK1E, ERCC8, LOC112268176, AC018635.2, WDR82, ENSG00000258285, TGM6, RPS6KA5, NCOA7, USP42, MAP1B, EXD2,
MACROH2A1, LCMT1, ARPC1A, TOR3A, SNAPC4, SMIM19, ENSG00000225742, ENSG00000226045, FRRS1, ZNF814, SLC25A10, H2BC16P, ACTR5, CASC9, MTMR11, TATDN1, MIF4GD-DT, SCARNA8, AL353052.2, LINC01097, RPS27L, ARHGAP44, POLR2M, ENSG00000230750, FBXO34-AS1,
SELENOS, PRAG1, LSM1, VIRMA-DT, NME1, OR2W1-AS1, ABHD17B, ZNF107, AP001372.1, A2M, RANBP6, AP001442.1, AL160408.4, TAF5LP1, AC008735.2, SBNO2, POLR2LP1, CDONP1, PIP5KL1, DPY19L4P1, SLC6A9, LONP2, PPP2R2A, LVRN, RPL21P89,
CCM2, MTND2P7, ISCA1, CPSF7, ZC4H2, RCVRN, SLC25A40, ENSG00000248192, RIT1, ENSG00000236115, CLDN18, COPS8P3, RAB11FIP4, TIPARP, CDKN1B, SLC38A10, TEAD4, PLD2, MIR34AHG, ZNF250, TTPA, PGGT1B, LINC02037, SUGCT, CRHR1,
RPL34P21, FERD3L, LOC101927495, RLF, LOC124904640, ENSG00000282870, ENSG00000179277, ENSG00000180581, ZFAND4, PREX2, ENSG00000228956, ABLIM2, GNA15, SLC22A15, CLDN4, AGT, USP14, MIR4696, ISL1, DIDO1, TBX1, NCAM1, PIERCE2, HBP1, NAXEP1,
PTPN13, SLC39A11, SLC67A1, DNAJC16, STAT1, H3P36, ENSG00000228704, USP15, ENSG00000244556, ACAT1, VTRNA1-3, ENSG00000250343, UROD, MEGF11, AL135937.1, SHKBP1, ENSG00000250115, LOC100128674, CENPS-CORT, APC2, TMEM183A, RABGAP1L, E2F8, FOXD2, EIF2B4,
MIR7-3, ENSG00000269549, LIN9, CRELD2, RBM26-AS1, CSNK1A1P1, NUP188, MCCC2, ZNF92, PANK3P1, MAEL, NFKBIB, AFTPH, SCARB1, SLC16A7, ESPL1, ABHD4, CKMT2-AS1, AC113189.3, METAP1D, FNDC5, HMGCS1, NAPA, ENSG00000279642, SLC26A7,
IGSF22, ERGIC3, MIR613, ZNF718, RAI14, SLF2, ENSG00000226863, ENSG00000282718, CNDP2, NCAPD2, ADAMTS12, RSRC2, ATF6, FAM222B, TUT1, SDHAF2, TM4SF20, JUP, FMC1, SLC25A5, INTU, DENND4C, LUC7L, ENSG00000256134, AC233702.7,
FLJ13224, HACL1, ST13P4, MIR496, ENSG00000176933, SMARCD2, IFFO1, ENSG00000270419, GAREM2, AC107373.2, SDHD, CKLF-CMTM1, TOLLIP, PTGS2, TRGV7, ENSG00000229067, LYPD4, ENSG00000276718, BORCS8, LINC02985, LOC100533727, ENSG00000224466, CLTB, IFITM9P, SPRY2,
AKAP10, DHX33, DDX11, FTO, ENSG00000183674, FAM20A, RPS7P4, ZNF664, RAMP2, MSRA, NKIRAS2, AL133268.2, ENSG00000232675, CREBRF, ENSG00000277358, ACACB, CDIPTOSP, TXLNG, LINC02844, ENSG00000280333, HAP1, RPL21P117, GABRA1, COMTD1, TPST1,
FYB1, MIR6853, ENSG00000270977, SELENOT, PPIL4, ZNF710, NCAPH2, BLM, STAG1-DT, SAMD15, AC003666.1, ENSG00000167774, ENSG00000233018, ENSG00000267355, ENSG00000244153, GSR, RPS13P3, RNF138, CEP112, CNBP, RN7SL736P, YDJC, LSM5, CRYGD, AL512604.3,
RAPGEF6, CLTC, RAB11FIP5, ENSG00000148362, GALNTL6, ENSG00000223476, ENSG00000258952, PDZD2, ENSG00000235683, PTPN3, RNU6-952P, PDE7A, BLOC1S1, MIR4733HG, AP001432.1, PIP5K1C, ENSG00000270814, ZNF619, AP005264.1, ENSG00000213730, GJA3, SRPRB, ENSG00000237451, ENSG00000279650, SRSF3,
TMEM123-DT, ENSG00000253695, ZDHHC20P3, PRRG2, KLHDC2, C5orf52, ZSCAN26, ENSG00000242828, TLK2, EIF4A2, SYCP2L, AGL, MAP2K4, AC026770.1, Z82244.1, ENSG00000273184, COPS5, ENSG00000276945, BOLA1, ENSG00000265421, PTP4A1, ACBD5, DCLK2, ENSG00000245281, SDAD1P1,
SLC35E3, SYT1, TFIP11, CRLF3, LCMT1-AS1, RNVU1-2, RN7SKP91, RN7SL43P, C1orf74, ZNF689, WDR74, SERPINF1, PSMD13, HDHD5-AS1, KRTAP5-AS1, TRIM39, MAFF, MTHFD2P7, CHRNB2, CDH23-AS1, ENSG00000279803, NCOA5LP, ST3GAL6, SELENOH, ENSG00000258895,
OR56A5, GCN1, SFXN2, HNRNPLL, ENSG00000230929, CSPG4P13, ENSG00000252204, ZHX1-C8orf76, CCDC7, ENSG00000280166, ENSG00000223473, PRH1, HSP90B2P, EXOSC3, ENSG00000214875, ENSG00000280571, UTP11, MTMR4, NABP2, PKD2, TNNT1, RNA5SP463, ENSG00000279448, CREG1, CCDC150,
ZSWIM5, LSM8, PBDC1, NR1H2, ENSG00000277269, ENSG00000270344, AL157400.1, PUM1, GRHL2-DT, NUTF2P6, ADAMTS9-AS1, RPL6P32, GIT1, CTAGE10P, BCAN-AS2, AKR7A2, AC099687.1, ZNF644, CNTLN, ENSG00000259595, ETAA1, LINC01734, RPS27, NOP58, ATF6-DT,
LOC100420403, ENSG00000120709, ENSG00000256748, TMEM126A, KDSR, RFC3, AC008808.2, RPL23P5, AC097639.1, AP001434.1, HLA-E, TMEM38B, MIA3, LOC124900372, ZNF592, SLC35H1, SLC25A1, CAPRIN2, ENSG00000234350, NAPEPLD, ENO1P1, CNOT1, ENSG00000250332, SYNDIG1L, HSD17B12,
ENSG00000233565, RETREG3, TRPC2, ACAP3, JRKL, AC083801.2, AFG3L2, TTLL1-AS1, ARAP3, STRADB, NANOS1, CYREN, RNF130, GPX4, DOLPP1, ENSG00000261395, SINHCAFP3, PNO1, STK11IP, LINC02863, ENSG00000226040, PPA2, EIF4ENIF1, EIF2S1, ENSG00000249357,
ENSG00000229435, BRF1, SECISBP2L, EIF2S3P1, RNA5SP22, CEP78, ENSG00000279609, GNAT1, COX10, ENSG00000239985, TIGD5, RN7SL502P, CST13P, G2E3, ENSG00000255007, PLBD2, NDUFV1, EIF2A, ADARB1, ENSG00000223650, PSMD9, JADE2, TPO, HDAC4-AS1, XXYLT1,
TOP3A, SOX9-AS1, GABRA4, APOOL, CD37, CFAP91, RNA5SP452, CCNG2, LOC647132, UBXN2B, ZNF133, AL589765.4, GOLT1A, RASSF3-AS1, CBR3-AS1, CEP57, AC078929.1, ENSG00000228144, SKIC3, UQCRFS1-DT, PPP1R3B, KCTD2, TRBV13, LIPT1, C1QTNF2,
ENSG00000224864, ITGB7, HAPSTR1, NLRP14, ENSG00000226977, RASSF4, LRRC58, PEDS1-UBE2V1, AC015871.4, LINC00862, ENSG00000261759, ENSG00000249372, IRAK1, AL359636.2, ENSG00000230899, INKA2-AS1, RNF146, ZNF189, PLCD3, ANGPTL1, MYOM1, CD1E, CD27-AS1, ADGRE3, ENSG00000251348
